Gene set: MG(0:0/14:0/0:0)
Species: Homo sapiens
Database: Harmonizome dataset HMDB Metabolites of Enzymes
Link: http://www.hmdb.ca/metabolites/HMDB11530
Set type: metabolite
Association: protein-metabolite associations by manual literature curation
Measurement: association by literature curation

Genes (8):
- MOGAT2 (monoacylglycerol O-acyltransferase 2)
- MOGAT1 (monoacylglycerol O-acyltransferase 1)
- ENPP6 (ectonucleotide pyrophosphatase/phosphodiesterase 6)
- MOGAT3 (monoacylglycerol O-acyltransferase 3)
- ACP6 (acid phosphatase 6, lysophosphatidic)
- LIPE (lipase E, hormone sensitive type)
- MGLL (monoglyceride lipase)
- AGK (acylglycerol kinase)
